# morphine

Organism: Homo sapiens
Source: Harmonizome dataset Guide to Pharmacology Chemical Ligands of Receptors
Set type: ligand (chemical)
Association: receptor-ligand (chemical) associations by expert curation
Measurement: association by literature curation

A morphinane alkaloid that is a highly potent opiate analgesic psychoactive drug. Morphine acts directly on the central nervous system (CNS) to relieve pain but has a high potential for addiction, with tolerance and both physical and psychological dependence developing rapidly. Morphine is the most abundant opiate found in Papaver somniferum (the opium poppy). (Chemical Entities of Biological Interest Ontology, CHEBI_17303)

Genes (3):
OPRD1, OPRK1, OPRM1

Link: http://www.guidetopharmacology.org/GRAC/LigandDisplayForward?ligandId=1627
